resistance to chemicals: increased (boric acid)
Saccharomyces cerevisiae S288C, Saccharomyces Genome Database phenotype annotations

Parent terms: is a resistance to chemicals: increased

Genes whose perturbation gives this phenotype (5):
- FPS1 (Fps1p): null, classical genetics PMID:16923078; overexpression, classical genetics PMID:16923078
- BOR1 (Bor1p): overexpression, classical genetics PMID:16923078
- ATR1 (borate transporter): overexpression, classical genetics PMID:19414602
- ATR2 (Atr2p): overexpression, classical genetics PMID:21621519
- DUR3 (Dur3p): null, classical genetics PMID:16923078
